GLIS2 (GLIS family zinc finger 2)
Homo sapiens, ChEA3 tissue library, muscle

Content: genes co-expressed with the factor in samples of this tissue

Co-expressed genes (300):
EEIG1, ATF5, CALHM2, CTIF, NDST1, EFEMP2, CDC42EP1, ABHD4, CLIP3, GNA12, CERCAM, SLC6A9, CD81, HPS1, NUMBL, GRN, EHD2, SLC39A13, PALM, TIMP2, TRAF7, RHBDF1, MARVELD1, RNF24, RARG,
PHETA2, PLBD2, DAP, CYB5R3, MAPK7, LRP10, METRNL, ZYX, TP53I11, MAN2B1, AEBP1, SCAMP2, SLC1A5, HGSNAT, IDUA, NAGLU, CD151, PCGF2, PIP5K1C, COL6A1, CDC42EP2, PIGT, PLXNB1, BET1L, SNX33,
MXRA8, PCOLCE, ARSA, SORBS3, TFE3, ABL1, PGRMC2, SCAMP4, EPS8L2, CTSA, CBLN3, LTBP3, MBTPS1, SLC10A3, SLIT3, TTC7A, VAT1, GRINA, C11orf24, HDAC7, PTMS, TBC1D20, COL1A2, MUC1, MRC2,
TPD52L2, PDGFRB, CREB3L1, SSH3, GPR137, MAN2B2, NCDN, SLC75A1, VASN, TNFRSF1A, ARAP1, C14orf132, RARA, DDAH2, RRAS, PIANP, MTHFD1L, CHST14, ARHGAP23, SYDE1, MGAT1, BMP1, INF2, ITM2B, CLSTN1,
PPP1R18, TMEM119, TMEM184B, RBCK1, G6PD, NRSN2, CNOT12, SLC38A10, PLXNB2, CD248, PHF13, CCDC80, MGAT4B, NFATC4, FBLN2, ARHGEF17, SGSH, TBC1D9B, UBE2Z, TMEM248, CD99, RAB11FIP5, PIK3R2, RNH1, TMEM214,
TBC1D2B, PEA15, SLC35C1, CSF1, NLGN2, SIRPA, RP11-1166P10.1, PHLDA3, CACNB3, COL6A2, LAPTM4A, ECM1, IP6K1, PSAP, CYTH3, SSC5D, CYBC1, VDR, SPG21, GNAI2, ATF6B, LAMP1, PLXNA3, PRRT1, PARVA,
WIZ, FGFR1, VSIR, LDOC1, ELF4, GORASP2, TPP1, PXDC1, ARHGEF10, KCTD11, NADK, C9orf50, RECK, THBS3, SDF4, CAMKK2, CHPF, SH3PXD2B, CIC, SKI, CSDC2, NFE2L2, SLC35H1, CORO2B, SLC29A3,
PTGIS, SAMD4B, ZDHHC8, ATN1, PPM1M, BCL2L2, TRIOBP, POFUT2, GRK5, BAX, ADAMTS7, ADAMTS10, BGN, TBC1D10A, MAPK3, SH3GL1, DCTD, PRMT2, MMP17, BACE1, MYO1C, MDGA1, LOXL1, SHKBP1, TMEM115,
PGLS, SLC9A1, PCDHGA12, NAALADL1, FBLN5, PRAF2, PCDHGC3, MMP2, SEC63, NPR2, PML, ZDHHC1, SNAPC2, SPRED2, MICALL2, RNF26, ZMIZ1, EML3, RAB7B, RUSF1, TSHZ3, TMEM43, SGCE, NAB2, THY1,
RELA, TULP3, B3GNT9, MYD88, HEBP1, ADM2, VPS26B, C1R, GAL3ST4, PDLIM2, PODN, C17orf100, LTBP2, RAB5C, KIF3C, AC234582.1, ATG13, FSTL1, GPR137B, RPS6KA2, TUBG2, MROH6, TGFB1I1, CDIPT, FBXO17,
ATP8B2, ENG, KAZN, WASF2, GNL1, TRAM2, RTL5, FAIM2, LARP6, NDST2, DENND6B, RING1, CNN2, RTN3, SOD3, COL1A1, STX5, GAS2L1, KANK2, TGOLN2, JDP2, RBP5, CDC25B, RAB3IL1, C6orf89,
CPZ, GLT8D1, CAPN5, DVL3, EMILIN1, LZTS2, SH3PXD2A, ACVR1, TMEM256-PLSCR3, ZFYVE21, CHPF2, WARS1, RPL28, RAB34, ABHD15, PKD2, AFAP1, SEPTIN9, ADAMTS2, SLC2A10, NHSL3, SHISA5, SRRM3, PI4K2A, BCL9L
